Organism: Homo sapiens
Source: Harmonizome dataset Pathway Commons Protein-Protein Interactions
Set type: interacting protein
Association: protein-protein associations from low-throughput or high-throughput protein-protein interaction data
Measurement: association by data aggregation

Genes (31):
ACTB, ACTN2, AKAP9, CAMK2A, CAMK2B, CAMK2D, CAMK2G, DLG4, GRIN1, GRIN2A, GRIN2B, GRIN2C, GRIN2D, MYC, NEFL, PICK1, PPP2R1A, PRKCE, SNAP23, SNAP25, SNAP29, SNCA, STX10, STX12, STX1A,
STX6, STX7, VAMP1, VAMP2, VAMP3, VTI1B

Gene list: SLC6A2
solute carrier family 6 (neurotransmitter transporter), member 2. This gene encodes a member of the sodium:neurotransmitter symporter family. This member is a multi-pass membrane protein, which is responsible for reuptake of norepinephrine into presynaptic nerve terminals and is a regulator of norepinephrine homeostasis. Mutations in this gene cause orthostatic intolerance, a syndrome characterized by lightheadedness, fatigue, altered mentation and syncope. Alternatively spliced transcript variants encoding different isoforms have been identified in this gene.[provided by RefSeq, Feb 2010] (NCBI Entrez Gene Database, 6530)
Link: http://www.ncbi.nlm.nih.gov/gene/6530
